Organism: Homo sapiens
Source: Alliance of Genome Resources disease annotations
Evidence codes: IAGP association of genotype and phenotype; IEA electronic annotation

Associated genes (1):
- NEK8 (NIMA related kinase 8): implicated via orthology, IEA based on Nek8 (Rno) | implicated, IAGP

Disease: nephronophthisis 9
A nephronophthisis that has material basis in homozygous mutation in the NEK8 gene on chromosome 17q11.
Identifier: DOID:0111120
Synonyms: NPHP9
Parent terms: is a nephronophthisis
